# nitrogen utilization

Organism: Rattus norvegicus
Source: Gene Ontology annotations
Aspect: biological process
Evidence codes: IBA biological aspect of ancestor

A series of processes that forms an integrated mechanism by which a cell or an organism detects the depletion of primary nitrogen source, usually ammonia, and then activates genes to scavenge the last traces of the primary nitrogen source and to transport and metabolize alternative nitrogen sources. The utilization process begins when the cell or organism detects nitrogen levels, includes the activation of genes whose products detect, transport or metabolize nitrogen-containing substances, and ends when nitrogen is incorporated into the cell or organism's metabolism.

Shown not to apply (1):
- Lgsn (lengsin, lens protein with glutamine synthetase domain): involved in, IBA

Further genes annotated to more specific terms (1):
Asl

Identifier: GO:0019740
Parent terms: is a response to nutrient levels; is a intracellular nitrogen homeostasis
Child terms with annotated genes: ammonia assimilation cycle (1)
